Disease: immunodeficiency 19
Species: Xenopus tropicalis
Database: Alliance of Genome Resources disease annotations
Description: A severe combined immunodeficiency characterized by onset in early infancy of recurrent bacterial, viral, and fungal infections with a T cell-negative, B cell-positive, natural killer cell-positive immune cell phenotype that has material basis in homozygous or compound heterozygous mutation in the CD3D gene on chromosome 11q23.3.
Identifier: DOID:0111972
Synonyms: CD3-delta deficiency; IMD19; SCID T cell-negative, B cell-positive, NK cell-positive; severe combined immunodeficiency 19; severe combined immunodeficiency, T-cell-negative, B-cell-positive, NK-cell-positive
Parent terms: is a autosomal recessive disease; is a severe combined immunodeficiency
Evidence codes: IEA electronic annotation

Associated genes (1):
- cd3g (CD3g molecule): implicated via orthology, IEA based on CD3D (Hsa)
